Transcription factor: ZNF160 (zinc finger protein 160)
Species: Homo sapiens
Database: ChEA3 tissue library, urinary
Content: genes co-expressed with the factor in samples of this tissue

Co-expressed genes (300):
ZNF808, SPG11, ZNF83, ZNF528, ZNF611, ZNF292, ZNF91, LPP, TET2, ZNF586, VPS13C, RP11-255H23.2, SCAF11, ZNF846, NFAT5, ZNF700, REL, MLH3, SERINC5, ZMYM2, FRY, ZNF33A, ZNF836, ZNF493, ZKSCAN1,
CCSER1, LONP2, RAB11FIP1P1, ZNF439, CHD9, FBXL4, RP11-274B21.1, CMYA5, RP11-420A21.1, ZNF43, NF1, ZNF254, MCTP2, FNTA, BAZ2B, TIGD1, ZNF708, ELK4, KMT2C, SDR42E1, AP000769.1, ARID2, AGO4, TRIM38, LNPEP,
RSRP1, ZNF440, ZNF441, ATF7IP, ZNF33B, ZNF626, ZNF561, ADGB, ZNF141, FRYL, FAM111A, TSHZ2, USP31, HLA-DQA1, ZNF280D, BLTP1, ZNF671, SMG1P1, TP53INP1, RP11-488L18.4, ZNF562, USP34, RNF213, ARID1B, AHR,
SZT2, SPIDR, SIDT1, VPS13B, DGKH, B4GALNT2, GTF2I, ZNF655, ZNF320, RP11-507K12.1, AAK1, TBX3, MAML3, SGPL1, ATOSA, ZNF417, MINDY2, ZBTB1, RP11-332O19.2, IKZF2, RP11-705C15.2, SMG1, PBX1, RP5-1049G16.4, SYTL2,
SOS1, PGAP1, MRTFB, ARFGEF3, POC1B, VPS13D, RP11-1023L17.1, SLC68A2P, MAPK10, ZNF776, ZNF558, ACTR3C, ZNF321P, ZNF248, BRAF, VPS8, NAALADL2, ZNF81, RP11-393I2.2, OGA, WASH5P, KIAA1217, CYP3A5, ANKRD50, ATP8B1,
RP11-22B10.3, ZBTB37, RP11-632K20.7, TRIM4, ZNF880, ZNF552, TMEM63A, POLR2J2, ZNF44, TANC2, POLI, TRIM13, FAT1, BNIP3P26, DNAAF9, DDHD1, LCOR, PATJ, KLHL24, IKBKB, DENND2D, ZNF662, CTNND1, PTK2, GSDMB,
PSMD10P1, BNIP3P8, ACP6, MARK3P1, STAT2, TRAK1, TOGARAM1, POU5F2, OMG, CTD-2062A1.2, ADAM10, ZNF701, CRIPTOP5, TFPI, ZNF525, RP11-351O1.4, ZNF587B, STON2, ARHGAP32, TBCK, NDUFS5P1, ZNF211, FRK, NOTCH2NLA, H6PD,
ZNF69, NCOA3, SORL1, ANKMY1, FER1L4, MKLN1, ZNF736, ENTPD3, SLX4IP, RABGAP1L, INPP4B, CDC42EP3P1, ZNF680, MAST4, PCMTD1, SMG1P3, ERVW-1, ETV6, TC2N, TPM3P9, PPFIBP2, TRIP11, DOCK1, WDFY3, NPIPB5,
SPDYE16, ZNF638, TRIM66, HECTD2, ZDHHC21, TEP1, BNIP3P39, ZNF75BP, RP11-124L9.2, DIP2C-AS1, RP11-162G10.1, INSYN2A, ST3GAL5, CYP19A1, GCNT4, CFLAR, APOL4, RP1-95L4.2, TBC1D5, BNIP3P10, SLC14A1, TMC7, SYNRG, TRANK1, ZNF600,
ZNF264, ZNF28, AHSA2P, AKAP11, PFN1P2, IPO5P1, ADAM32, GSTO2, ZNF799, SPATA31G1, BICRAL, TP53BP1, DDX18P5, ZNF252P, KARS1P1, RP11-8L18.3, USF3, TULP4, TBL1XR1, TRERF1, AKAP9, PIK3C3, TTC17, JMJD7-PLA2G4B, ZFC3H1,
RPL18P10, GSAP, ZNF217, COX6CP14, MON2, CHD6, NAIP, NADSYN1, STK32A, BNIP3P25, CYB5R2, ZNF737, RP11-354B3.1, MECOM, ZNF577, NPEPPS, GAPDHP42, CENPUP2, LPAR6, ZNF433, ZNF682, BPTF, ZNF623, NPIPB4, LARGE1,
GCSAML, MARF1, RP1-315G1.1, RP11-556O9.4, FSIP2, AVL9, HSD17B2, EFCAB3, CHD2, REV1, ALPK1, TMTC2, EFCAB13, GPATCH2L, USP3, ZNF816, LIMD1, GS1-165B14.2, ASH1L, PSD3, OXR1, MAML2, RBL2, PTPN13, ZNF84
